# PMC6208860-12035 2018 1036 MOESM1 ESM.docx-1-DOWN-regulated AD-genes 2

Organism: Homo sapiens
Source: Enrichr library Rummagene signatures
Set type: gene sets mined from supplementary tables of open-access papers
Resource: https://rummagene.com/

Labelled down (91):
CSTF2T, CTC1, CTH, CTNNBIP1, CTSL, CTSV, CUL3, CWF19L1, CYB561D2, CYP2C18, CYP2C19, CYP2C9, CYP2E1, CYP4X1, CYTH2, DCHS2, DCLK1, DCTN6, DDA1, DDX24, DDX28, DET1, DGUOK, DHDDS, DHRS11,
DIRAS1, DIRAS2, DLEU7, DLGAP2, DMKN, DMRTC1, DMRTC1B, DNAJC27, DNAL4, DNM1, DNM3, DOC2A, DOLK, DOP1A, DPCD, DPH2, DPP6, DPP8, DPY19L2, DPY19L2P1, DPY19L2P2, DPYS, DRD5, DRG1, DTD1,
DTNB, DUS2, DUS4L, DUSP11, DUSP2, DUSP4, DYNC1H1, DYNC2LI1, DYNLL1, DYNLT3, DZANK1, DZIP3, EAPP, EBP, EEF1E1, EFCAB6, EGR4, EHD3, EID2B, EIF1AX, EIF1AY, EIF1B, EIF3K, EIF4A2, ELAVL4,
ELMO1, ELOVL4, ELOVL6, EMC4, EMC7, ENPP5, ENY2, EPB41L3, EPB41L4B, EPCAM, EPS15, ERCC2, EXOC8, EXOSC6, GSDME, SLC49A4

Study: PMC6208860
